# morphogenesis of an epithelium

Organism: Xenopus laevis
Source: Gene Ontology annotations
Aspect: biological process
Evidence codes: IEA electronic annotation

The process in which the anatomical structures of epithelia are generated and organized. An epithelium consists of closely packed cells arranged in one or more layers, that covers the outer surfaces of the body or lines any internal cavity or tube.

Genes annotated directly (1):
- hspg2.L (heparan sulfate proteoglycan 2 L homeolog): acts upstream of or within, IEA

Further genes annotated to more specific terms (67):
- adam11.L (ADAM metallopeptidase domain 11 L homeolog)
- aplnr.L (apelin receptor L homeolog)
- aplnr.S (apelin receptor S homeolog)
- bmp4.L (bone morphogenetic protein 4 L homeolog)
- bmp4.S (bone morphogenetic protein 4 S homeolog)
- btbd7.L (BTB (POZ) domain containing 7 L homeolog)
- btbd7.S (BTB (POZ) domain containing 7 S homeolog)
- c2h2orf49.L (chromosome 2 C2orf49 homolog L homeolog)
- celsr2.L (cadherin EGF LAG seven-pass G-type receptor 2 L homeolog)
- clk1.L (CDC like kinase 1 L homeolog)
- dsp.L (desmoplakin L homeolog)
- dvl2.L (dishevelled segment polarity protein 2 L homeolog)
- erbb4.L (erb-b2 receptor tyrosine kinase 4 L homeolog)
- fat4.L (FAT atypical cadherin 4 L homeolog)
- fat4.S (FAT atypical cadherin 4 S homeolog)
- fgf1.L (fibroblast growth factor 1 L homeolog)
- flrt3.S (fibronectin leucine rich transmembrane protein 3 S homeolog)
- foxi1.L (forkhead box I1 L homeolog)
- foxn4.S (forkhead box N4 S homeolog)
- fzd7.L (frizzled class receptor 7 L homeolog)
- fzd7.S (frizzled class receptor 7 S homeolog)
- gdnf.L (glial cell derived neurotrophic factor L homeolog)
- gipc1.L (GIPC PDZ domain containing family member 1 L homeolog)
- gpr4l.L (G protein-coupled receptor 4 like gene 1 L homeolog)
- hey1.S (hes related family bHLH transcription factor with YRPW motif 1 S homeolog)
- intu.S (inturned planar cell polarity protein S homeolog)
- irx1.L (iroquois homeobox 1 L homeolog)
- irx1.S (iroquois homeobox 1 S homeolog)
- irx3.L (iroquois homeobox 3 L homeolog)
- lhx1.L (LIM homeobox 1 L homeolog)
- lrp2.L (LDL receptor related protein 2 L homeolog)
- mak.L (male germ cell associated kinase L homeolog)
- mecom.S (MDS1 and EVI1 complex locus S homeolog)
- mturn.S (maturin, neural progenitor differentiation regulator homolog (Xenopus) S homeolog)
- nckap1.L (NCK-associated protein 1 L homeolog)
- nphp3.L (nephronophthisis 3 (adolescent) L homeolog)
- otx2.S (orthodenticle homeobox 2 S homeolog)
- pak3.L (p21 protein (Cdc42/Rac)-activated kinase 3 L homeolog)
- phactr4.L (phosphatase and actin regulator 4 L homeolog)
- phactr4.S (phosphatase and actin regulator 4 S homeolog)
- pou5f3.2.L (POU class 5 homeobox 3, gene 2 L homeolog)
- pou5f3.3.L (POU class 5 homeobox 3, gene 3 L homeolog)
- prickle1.L (prickle planar cell polarity protein 1 L homeolog)
- prickle1.S (prickle planar cell polarity protein 1 S homeolog)
- rfx2.S (regulatory factor X2 S homeolog)
- rhoa.2.S (ras homolog gene family, member A, gene 2 S homeolog)
- rhoa.L (ras homolog family member A L homeolog)
- rhoc.L (ras homolog family member C L homeolog)
- sall1.L (spalt-like transcription factor 1 L homeolog)
- sall1.S (spalt-like transcription factor 1 S homeolog)
- sall4.L (spalt-like transcription factor 4 L homeolog)
- sdc4.L (syndecan 4 L homeolog)
- sdc4.S (syndecan 4 S homeolog)
- septin7.L (septin 7 L homeolog)
- setdb2.S (SET domain bifurcated 2 S homeolog)
- sfrp5.L (secreted frizzled-related protein 5 L homeolog)
- six1.L (SIX homeobox 1 L homeolog)
- sobp.L (sine oculis binding protein homolog L homeolog)
- sox9.L (SRY-box 9 L homeolog)
- sox9.S (SRY-box 9 S homeolog)
- tcf21.L (transcription factor 21 L homeolog)
- vangl2.L (VANGL planar cell polarity protein 2 L homeolog)
- vangl2.S (VANGL planar cell polarity protein 2 S homeolog)
- wdpcp.L (WD repeat containing planar cell polarity effector L homeolog)
- wnt11b.L (wingless-type MMTV integration site family, member 11B L homeolog)
- wnt6.S (Wnt family member 6 S homeolog)
- wt1.S (WT1 transcription factor S homeolog)

Identifier: GO:0002009
Synonyms: epithelium morphogenesis
Parent terms: is a tissue morphogenesis; part of epithelium development
Child terms with annotated genes: morphogenesis of a polarized epithelium (9); morphogenesis of an epithelial sheet (6); heart rudiment morphogenesis (1); morphogenesis of embryonic epithelium (23); epidermis morphogenesis (1); convergent extension (18); epithelial tube morphogenesis (38); morphogenesis of an epithelial fold (1); morphogenesis of a branching epithelium (8); renal vesicle morphogenesis (4); nephron epithelium morphogenesis (13)
